GO term: regulation of release of cytochrome c from mitochondria
Species: Homo sapiens
Database: Gene Ontology annotations
Description: Any process that modulates the rate, frequency or extent of release of cytochrome c from mitochondria, the process in which cytochrome c is enabled to move from the mitochondrial intermembrane space into the cytosol, which is an early step in apoptosis and leads to caspase activation.
Identifier: GO:0090199
Parent terms: is a regulation of mitochondrion organization
Regulates: regulates release of cytochrome c from mitochondria
Child terms with annotated genes: positive regulation of release of cytochrome c from mitochondria (23); negative regulation of release of cytochrome c from mitochondria (18)
Aspect: biological process
Evidence codes: IBA biological aspect of ancestor; IMP mutant phenotype

Genes annotated directly (1):
- PLSCR3 (phospholipid scramblase 3): involved in, IMP PMID:14573790; IMP PMID:18358005; IBA

Further genes annotated to more specific terms (40):
PSMD10, PINK1, PARL, BNIP3, BID, GPX1, GPER1, MOAP1, PRKN, FXN, IFI6, PYCARD, CLU, BCL2L1, NOL3, CASP1, BAX, FAM162A, OPA1, BBC3, AKT1, HGF, PLAUR, MMP9, BAK1,
BIK, GHITM, IGF1, TP53, PPIF, BCL2L11, TRIAP1, PMAIP1, TNFSF10, GZMK, BAD, MLLT11, PRELID1, HRK, BMF
